# Leber congenital amaurosis

Organism: Rattus norvegicus
Source: Alliance of Genome Resources disease annotations
Evidence codes: IEA electronic annotation

A retinal disease that is characterized by nystagmus, sluggish or no pupillary responses, and severe vision loss or blindness.

Associated genes (19):
- Aipl1 (AIP like 1 HSP90 co-chaperone): implicated via orthology, IEA based on AIPL1 (Hsa)
- Cct2 (chaperonin containing TCP1 subunit 2): implicated via orthology, IEA based on CCT2 (Sce), Cct2 (Mmu)
- Cep290 (centrosomal protein 290): implicated via orthology, IEA based on cep290 (Dre)
- Crb1 (crumbs cell polarity complex component 1): implicated via orthology, IEA based on CRB1 (Hsa), crb (Dme)
- Crb2 (crumbs cell polarity complex component 2): implicated via orthology, IEA based on crb (Dme)
- Dhrsx (dehydrogenase/reductase X-linked): implicated via orthology, IEA based on ENV9 (Sce)
- Gucy2d (guanylate cyclase 2D): implicated via orthology, IEA based on gucy2f (Dre)
- Gucy2f (guanylate cyclase 2F): implicated via orthology, IEA based on gucy2f (Dre)
- Iqcb1 (IQ motif containing B1): implicated via orthology, IEA based on IQCB1 (Hsa), Iqcb1 (Mmu)
- Kcnj13 (potassium inwardly-rectifying channel, subfamily J, member 13): implicated via orthology, IEA based on kcnj13 (Dre)
- Lca5 (lebercilin LCA5): implicated via orthology, IEA based on lca5 (Dre)
- Myo7a (myosin VIIA): implicated via orthology, IEA based on MYO7A (Hsa)
- Pals1 (protein associated with LIN7 1, MAGUK p55 family member): implicated via orthology, IEA based on Pals1 (Mmu)
- Prph2 (peripherin 2): implicated via orthology, IEA based on PRPH2 (Hsa)
- Rd3 (RD3 regulator of GUCY2D): implicated via orthology, IEA based on RD3 (Hsa)
- Rdh11 (retinol dehydrogenase 11): implicated via orthology, IEA based on ENV9 (Sce)
- Rdh12 (retinol dehydrogenase 12): implicated via orthology, IEA based on ENV9 (Sce)
- Rdh13 (retinol dehydrogenase 13): implicated via orthology, IEA based on ENV9 (Sce)
- Wwox (WW domain-containing oxidoreductase): implicated via orthology, IEA based on ENV9 (Sce)

Further genes annotated to more specific terms (19):
Crx, Gdf6, Gucy2e, Ift54, Impdh1, Lrat, Nmnat1, Nphp1, Nphp4, Rom1, Rpe65, Rpgrip1, Sdccag8, Spata7, Tmem218, Tubb4b, Tulp1, Usp45, Wdr19

Identifier: DOID:14791
Synonyms: congenital amaurosis of retinal origin; congenital retinal blindness; dysgenesis neuroepithelialis retinae; hereditary epithelial dysplasia of retina; hereditary retinal aplasia; heredoretinopathia congenitalis
Parent terms: is a physical disorder; is a retinal disease; is a Hereditary Eye Diseases
Child terms with annotated genes: Senior-Loken syndrome (8); Leber congenital amaurosis 19 (1); Leber congenital amaurosis 9 (1); Leber congenital amaurosis 2 (1); Leber congenital amaurosis 1 (1); Leber congenital amaurosis 8 (2); Leber congenital amaurosis 12 (1); Leber congenital amaurosis 16 (1); Leber congenital amaurosis 14 (1); Leber congenital amaurosis 15 (1); Leber congenital amaurosis 5 (1); Leber congenital amaurosis 11 (1); Leber congenital amaurosis 17 (1); Leber congenital amaurosis 10 (1); Leber congenital amaurosis 6 (1); Leber congenital amaurosis 13 (1); Leber congenital amaurosis 3 (1); Leber congenital amaurosis 4 (1); Leber congenital amaurosis 7 (1); retinitis pigmentosa 7 (2); Leber congenital amaurosis with early-onset deafness (1); spondyloepiphyseal dysplasia, sensorineural hearing loss, intellectual developmental disorder, and Leber congenital amaurosis (1)
